aminoglycan biosynthetic process
Homo sapiens, Harmonizome dataset GO Biological Process Annotations 2025

The chemical reactions and pathways resulting in the formation of aminoglycans, any polymer containing amino groups that consists of more than about 10 monosaccharide residues joined to each other by glycosidic linkages. (Gene Ontology, GO_0006023)

Link: http://amigo.geneontology.org/amigo/term/GO:0006023
Set type: biological process
Association: gene-biological process associations from curated gene annotations
Measurement: association by literature curation

Genes (25):
- B3GALT6 (beta-1,3-galactosyltransferase 6)
- B3GAT3 (beta-1,3-glucuronyltransferase 3)
- B3GNT2 (UDP-GlcNAc:betaGal beta-1,3-N-acetylglucosaminyltransferase 2)
- B3GNT3 (UDP-GlcNAc:betaGal beta-1,3-N-acetylglucosaminyltransferase 3)
- B3GNT4 (UDP-GlcNAc:betaGal beta-1,3-N-acetylglucosaminyltransferase 4)
- B3GNT6 (UDP-GlcNAc:betaGal beta-1,3-N-acetylglucosaminyltransferase 6)
- B3GNT7 (UDP-GlcNAc:betaGal beta-1,3-N-acetylglucosaminyltransferase 7)
- B3GNT8 (UDP-GlcNAc:betaGal beta-1,3-N-acetylglucosaminyltransferase 8)
- B3GNT9 (UDP-GlcNAc:betaGal beta-1,3-N-acetylglucosaminyltransferase 9)
- B4GALT7 (beta-1,4-galactosyltransferase 7)
- B4GAT1 (beta-1,4-glucuronyltransferase 1)
- DDX18 (DEAD-box helicase 18)
- EXT1 (exostosin glycosyltransferase 1)
- EXT2 (exostosin glycosyltransferase 2)
- GALNT5 (polypeptide N-acetylgalactosaminyltransferase 5)
- GCNT2 (glucosaminyl (N-acetyl) transferase 2 (I blood group))
- HEXA (hexosaminidase subunit alpha)
- HS3ST1 (heparan sulfate-glucosamine 3-sulfotransferase 1)
- HS3ST2 (heparan sulfate-glucosamine 3-sulfotransferase 2)
- HS3ST3A1 (heparan sulfate-glucosamine 3-sulfotransferase 3A1)
- HS3ST3B1 (heparan sulfate-glucosamine 3-sulfotransferase 3B1)
- PXYLP1 (2-phosphoxylose phosphatase 1)
- UGDH (UDP-glucose 6-dehydrogenase)
- XYLT1 (xylosyltransferase 1)
- XYLT2 (xylosyltransferase 2)
